Organism: Danio rerio
Source: Gene Ontology annotations
Aspect: biological process
Evidence codes: IGI genetic interaction; IMP mutant phenotype

Genes annotated directly (2):
- tal1 (T-cell acute lymphocytic leukemia 1): acts upstream of or within, IGI with ZFIN:ZDB-GENO-980202-118 PMID:9499398; IMP PMID:9670018
- hhex (hematopoietically expressed homeobox): acts upstream of or within, IMP PMID:11003831

GO term: positive regulation of endothelial cell differentiation
Any process that activates or increases the frequency, rate or extent of endothelial cell differentiation.
Identifier: GO:0045603
Synonyms: up regulation of endothelial cell differentiation; up-regulation of endothelial cell differentiation; upregulation of endothelial cell differentiation
Parent terms: is a positive regulation of epithelial cell differentiation; is a regulation of endothelial cell differentiation
Regulates: positively regulates endothelial cell differentiation
